sinoatrial node development (GO:0003163)
Homo sapiens, miEAA, GO Annotations indirect mature

microRNAs (106):
hsa-miR-646, hsa-miR-4768-5p, hsa-miR-4711-3p, hsa-miR-623, hsa-miR-892a, hsa-miR-5708, hsa-miR-24-2-5p, hsa-miR-5589-3p, hsa-miR-4775, hsa-miR-4748, hsa-miR-4329, hsa-miR-6845-3p, hsa-miR-4755-5p, hsa-miR-6807-5p, hsa-miR-4524a-3p, hsa-miR-3128, hsa-miR-4801, hsa-miR-6780a-3p, hsa-miR-4735-5p, hsa-miR-133a-3p, hsa-miR-200c-3p, hsa-miR-5585-3p, hsa-miR-148a-5p, hsa-miR-557, hsa-miR-1267,
hsa-miR-5006-3p, hsa-miR-6883-3p, hsa-miR-6835-3p, hsa-miR-5588-5p, hsa-miR-507, hsa-miR-5591-3p, hsa-miR-511-5p, hsa-miR-4720-5p, hsa-miR-3658, hsa-miR-3149, hsa-miR-8076, hsa-miR-6511b-5p, hsa-miR-1246, hsa-miR-33a-3p, hsa-miR-653-5p, hsa-miR-642b-5p, hsa-miR-6771-3p, hsa-miR-4693-5p, hsa-miR-4446-5p, hsa-miR-8059, hsa-miR-24-1-5p, hsa-miR-449b-3p, hsa-miR-329-5p, hsa-miR-8068, hsa-miR-5088-3p,
hsa-miR-101-3p, hsa-miR-1292-5p, hsa-miR-4731-3p, hsa-miR-3935, hsa-miR-4422, hsa-miR-6809-3p, hsa-miR-5004-5p, hsa-miR-4470, hsa-miR-3074-3p, hsa-miR-4318, hsa-miR-339-3p, hsa-miR-6516-3p, hsa-miR-4799-3p, hsa-miR-3613-3p, hsa-miR-1231, hsa-miR-200b-3p, hsa-miR-3667-3p, hsa-miR-190a-3p, hsa-miR-568, hsa-miR-3162-3p, hsa-miR-6833-3p, hsa-miR-4471, hsa-miR-335-5p, hsa-miR-1206, hsa-miR-1277-5p,
hsa-miR-7111-3p, hsa-miR-6758-3p, hsa-miR-590-3p, hsa-miR-204-5p, hsa-miR-183-5p, hsa-miR-6881-3p, hsa-miR-1-3p, hsa-miR-877-3p, hsa-miR-95-5p, hsa-miR-2681-5p, hsa-miR-6811-5p, hsa-miR-3201, hsa-miR-192-5p, hsa-miR-4791, hsa-miR-4464, hsa-miR-211-5p, hsa-miR-3129-3p, hsa-miR-144-3p, hsa-miR-5583-5p, hsa-miR-133b, hsa-miR-1226-3p, hsa-miR-429, hsa-miR-4668-5p, hsa-let-7i-5p, hsa-miR-8084,
hsa-miR-3668, hsa-miR-6873-3p, hsa-miR-376a-2-5p, hsa-miR-6868-5p, hsa-miR-5011-5p, hsa-miR-6505-5p
